# abnormal axon fasciculation

Organism: Mus musculus
Source: Mouse Genome Informatics, Mammalian Phenotype annotations of single-gene genotypes

anomaly in the process by which axons form into nerve fiber bundles

Genes whose perturbation gives this phenotype (21):
- Adgrg6 (adhesion G protein-coupled receptor G6): Adgrg6<tm1Lex>/Adgrg6<tm1Lex> PMID:21613327
- B4gat1 (beta-1,4-glucuronyltransferase 1): B4gat1<m1Ddg>/B4gat1<m1Ddg> PMID:23217742; B4gat1<m1Ddg>/B4gat1<tm1(KOMP)Vlcg> PMID:23217742
- Cnr1 (cannabinoid receptor 1): Cnr1<tm1.1Ltz>/Cnr1<tm1.1Ltz> PMID:21050275
- Cntn1 (contactin 1): Cntn1<tm1Brns>/Cntn1<tm1Brns> PMID:10595523
- Crppa (CDP-L-ribitol pyrophosphorylase A): Crppa<m1Ddg>/Crppa<m1Ddg> PMID:23217742
- Crtac1 (cartilage acidic protein 1): Crtac1<tm1Kota>/Crtac1<tm1Kota> PMID:21817055
- Dscam (DS cell adhesion molecule): Dscam<2J>/Dscam<2J> PMID:22063212; Dscam<tm1.1Pfu>/Dscam<tm1.1Pfu> PMID:22063212
- Ephb1 (Eph receptor B1): Ephb1<tm1Dgen>/Ephb1<tm1Dgen> PMID:24997765
- Erbb3 (erb-b2 receptor tyrosine kinase 3): Erbb3<m3329Ddg>/Erbb3<m3329Ddg>; Erbb3<m3329Ddg>/Erbb3<tm1Gne>; Erbb3<m3329Ddg>/Erbb3<m3329Ddg> PMID:20410128
- Fbxo45 (F-box protein 45): Fbxo45<tm1Kei>/Fbxo45<tm1Kei> PMID:19398581
- Hspa5 (heat shock protein family A (Hsp70) member 5): Hspa5<baffled>/Hspa5<baffled> PMID:22821687
- m4Sapc: m4Sapc/m4Sapc PMID:16354937
- Megf8 (multiple EGF-like-domains 8): Megf8<m687Ddg>/Megf8<m687Ddg> PMID:20410128; Megf8<Gt(G037A09)Wrst>/Megf8<m687Ddg> PMID:24052814; Megf8<tm1.1Ddg>/Megf8<tm1.1Ddg> PMID:24052814
- Nr2e1 (nuclear receptor subfamily 2, group E, member 1): Nr2e1<tm1Rtyu>/Nr2e1<tm1Rtyu> PMID:12571103
- Ntrk2 (neurotrophic tyrosine kinase, receptor, type 2): Ntrk2<tm2.1Mini>/Ntrk2<tm2.1Mini> PMID:15372074
- Pex10 (peroxisomal biogenesis factor 10): Pex10<m1Nisw>/Pex10<m1Nisw> PMID:25176044
- Ror1 (receptor tyrosine kinase-like orphan receptor 1): Ror1<tm1Ymi>/Ror1<tm1Ymi> PMID:27162350
- Sema3a (sema domain, immunoglobulin domain (Ig), short basic domain, secreted, (semaphorin) 3A): Sema3a<m808Ddg>/Sema3a<m808Ddg> PMID:20410128; Sema3a<m808Ddg>/Sema3a<tm1Mcf> PMID:20410128
- Sema3f (sema domain, immunoglobulin domain (Ig), short basic domain, secreted, (semaphorin) 3F): Sema3f<tm1.2Ddg>/Sema3f<tm1.2Ddg> PMID:12890759
- Shtn1 (shootin 1): Shtn1<tm1Nngk>/Shtn1<tm1Nngk> PMID:30082022
- Sox10 (SRY (sex determining region Y)-box 10): Sox10<tm1Weg>/Sox10<tm1Weg> PMID:23643381

Further genes annotated to more specific terms (3):
Clp1 Erbb2 Nrg1

Identifier: MP:0009450
Synonyms: abnormal fasciculation of neuron axon
Parent terms: is a abnormal neuron differentiation
Child terms with annotated genes: defasiculated phrenic nerve (3)
